# regulation of response to biotic stimulus

Organism: Homo sapiens
Source: Harmonizome dataset GO Biological Process Annotations 2015
Set type: biological process

Any process that modulates the frequency, rate, or extent of a response to biotic stimulus. (Gene Ontology, GO_0002831)

Genes (108):
ITCH, HERC5, DEFB114, AP1G1, SASH1, FOXP1, APOBEC3G, EIF2AK2, MICB, ANKRD17, LY86, CD8B, CD226, HRG, AP2B1, TRAF6, STING1, F2RL1, BIRC2, PM20D1, DDX60, MUL1, CD180, NFKBIL1, LY96,
IFNLR1, MIF, AIM2, BIRC3, SIRT2, ACOD1, AP1S3, MAVS, HSPD1, RNF216, PACS1, CD37, IL12RB1, ATP6V1H, ELMOD2, CACTIN, LTF, PRDM1, ARF1, APOBEC3F, PYCARD, LCK, ELMO1, IFIT1, SMURF1,
NOD2, DOCK2, RAC1, PPP2R3C, USP17L2, NECTIN2, HTRA1, CGAS, PCBP2, PRKCA, TRIM38, CD55, CD247, AP1B1, IL15, PAK2, IL12A, AP2A2, TRIM15, B2M, IRF3, TUT4, LILRB1, RIGI, AP2S1,
TRIM5, CRTAM, CD28, AP1S2, AP2M1, TARBP2, PVR, AP1M1, DHX58, AP1S1, IL23A, SIGIRR, IL27, IL2RA, PPM1B, AP1M2, IL4, NLRX1, FYN, C1QBP, IFT54, IL12B, CD4, AP2A1, TNFAIP3,
TSPAN32, SIN3A, TRAF3IP2, TSPAN6, TRIB1, HCK, TRAF3, IL23R

Link: http://amigo.geneontology.org/amigo/term/GO:0002831
